microRNA set: activation of JUN kinase activity
Species: Mus musculus
Database: miEAA, miRPathDB GO Biological process mature

microRNAs (1):
- mmu-miR-33-5p
